Organism: Homo sapiens
Source: miEAA, NPInter mature

microRNAs (46):
hsa-miR-103a-2-5p, hsa-miR-1207-3p, hsa-miR-125a-3p, hsa-miR-125b-1-3p, hsa-miR-125b-5p, hsa-miR-1271-5p, hsa-miR-1276, hsa-miR-129-2-3p, hsa-miR-15b-5p, hsa-miR-16-1-3p, hsa-miR-182-3p, hsa-miR-186-3p, hsa-miR-195-3p, hsa-miR-196b-3p, hsa-miR-28-3p, hsa-miR-302a-3p, hsa-miR-30a-3p, hsa-miR-30b-3p, hsa-miR-30c-1-3p, hsa-miR-30d-3p, hsa-miR-30e-3p, hsa-miR-3128, hsa-miR-3139, hsa-miR-3161, hsa-miR-32-3p,
hsa-miR-330-3p, hsa-miR-423-5p, hsa-miR-424-5p, hsa-miR-4251, hsa-miR-4277, hsa-miR-4319, hsa-miR-4328, hsa-miR-4329, hsa-miR-455-3p, hsa-miR-497-3p, hsa-miR-503-3p, hsa-miR-548n, hsa-miR-548p, hsa-miR-548t-5p, hsa-miR-561-3p, hsa-miR-646, hsa-miR-6835-3p, hsa-miR-7-2-3p, hsa-miR-744-3p, hsa-miR-890, hsa-miR-96-3p

microRNA set: BCL2L12
